Term: focal epilepsy
Species: Homo sapiens
Database: DISEASES (Jensen lab), experiments channel; confidence from 1 to 5
Description: An epilepsy that is characterized by seizures that are preceded by an isolated disturbance of a cerebral function and arise from an epileptic focus, a small portion of the brain that serves as the irritant driving the epileptic response.
Identifier: DOID:2234
Synonyms: abdominal epilepsy; amygdalo-hippocampal epilepsies; Amygdalo-Hippocampal Epilepsy; benign occipital epilepsies; Benign Occipital Epilepsy; Childhood Benign Focal Epilepsy
Parent terms: is a epilepsy

Genes annotated directly: confidence 1, TIGA (9):
ASS1, CDK15, FUBP3, FZD7, HMCN2, KIAA2012, SCN1A, SCN9A, TBC1D32

Genes annotated directly: confidence 2, TIGA (4):
- GMPS (guanosine monophosphate synthase)
- MISO1 (mitochondrial inner membrane subdomain organizer 1)
- PLCH1 (phospholipase C eta 1)
- SLC33A1 (solute carrier family 33 member 1)
